# S1a non-peptidase homologs (S1A-NPH)

Organism: Drosophila melanogaster
Source: FlyBase gene groups

Members (68):
aqrs, CG13318, CG13527, CG14088, CG14990, CG15046, CG15873, CG1632, CG17242, CG17572, CG18223, CG18420, CG18477, CG18478, CG18557, CG18563, CG30323, CG3088, CG3117, CG31199, CG31200, CG31205, CG31266, CG31267, CG31326,
CG31780, CG31827, CG32833, CG32834, CG33127, CG33225, CG33460, CG33465, CG34129, CG34130, CG34171, CG34295, CG34436, CG34437, CG3505, CG40160, CG4259, CG42694, CG4271, CG43124, CG43125, CG4477, CG4650, CG4653, CG4793,
CG4998, CG5390, CG6067, CG8586, CG8738, CG9377, CG9672, CG9673, CG9897, CG9997, intr, kappaTry, mas, scaf, SPH93, sphe, sphinx1, sphinx2

Identifier: FBgg0001077
Parent terms: subgroup of Peptidase family s1a (S1A); subgroup of Serine-type non-peptidase homologs (S-NPH)
